# amino acid:proton symporter activity

Organism: Pseudomonas aeruginosa PAO1
Source: Gene Ontology annotations
Aspect: molecular function
Evidence codes: IEA electronic annotation

Enables the transfer of a solute or solutes from one side of a membrane to the other according to the reaction: amino acid(out) + H+(out) = amino acid(in) + H+(in).

Genes annotated directly (1):
- gltP (glutamate/aspartate:proton symporter): enables, IEA

Identifier: GO:0005280
Synonyms: hydrogen:amino acid symporter activity
Parent terms: is a amino acid:monoatomic cation symporter activity; is a solute:proton symporter activity
